Frs2-mediated activation
Homo sapiens, Harmonizome dataset Reactome Pathways 2024

Link: https://reactome.org/PathwayBrowser/#/R-HSA-170968
Set type: pathway
Association: protein-pathway associations from curated pathways
Measurement: association by literature curation

Genes (12):
CRKL, NTRK1, MAPK3, BRAF, MAP2K1, NGF, FRS2, YWHAB, RAP1A, MAPK1, RAPGEF1, MAP2K2
